Organism: Homo sapiens
Source: Probes & Drugs

Targets (13):
- ALDH1A1 (aldehyde dehydrogenase 1 family member A1): biochemical pActivity 4.68
- ALOX12 (arachidonate 12-lipoxygenase, 12S type): biochemical pActivity 4.6
- ALOX15 (arachidonate 15-lipoxygenase): biochemical pActivity 5.5
- BLM (BLM RecQ like helicase): biochemical pActivity 4.4
- FBXO3 (F-box protein 3): biochemical pActivity 4.9
- FFP: biochemical pActivity 4.55
- HSD17B10 (hydroxysteroid 17-beta dehydrogenase 10): biochemical pActivity 4.9
- KDM4E (lysine demethylase 4E): biochemical pActivity 5.0
- KMT2A (lysine methyltransferase 2A): biochemical pActivity 4.55
- LMNA (lamin A/C): biochemical pActivity 6.25
- MAPT (microtubule associated protein tau): biochemical pActivity 4.88
- MEN1 (menin 1): biochemical pActivity 4.55
- TDP1 (tyrosyl-DNA phosphodiesterase 1): biochemical pActivity 5.42

Compound: TETROQUINONE
